Organism: Homo sapiens
Source: Enrichr library Jensen COMPARTMENTS
Set type: proteins located in a subcellular compartment
Resource: http://compartments.jensenlab.org/

Genes (1632):
LTBR, CACNG7, SLC38A6, KCNJ4, ATP13A5, SLC28A2, SLCO3A1, PCDHB2, SLC22A10, TSPAN14, PCDH12, CD3E, P2RX4, RXYLT1, TRPC3, FCAR, LRRC8C, GPIHBP1, TYRO3, PCDHA10, NCF2, PLPPR3, SLC26A6, FPR3, ATP13A4,
GPR32, PODXL2, SLC22A25, ADORA2A, FLT1, KCNK18, LRRC8D, PHEX, FPR2, PCDHB12, EPHB2, EPCAM, UPK2, RASA3, TLR6, NCR3, CD72, TM4SF5, GGT6, TRABD2A, GNRHR2, SLC7A7, PTH1R, P2RX3, SIGLEC9,
FFAR3, CACNB2, NTNG1, FCER1G, MAEA, PERP, ADIPOR1, SLC12A7, GPR83, ANKH, FXYD1, TNFRSF18, AQP2, OR10J1, CLDN4, KCNN4, KIR2DL4, TFR2, ASGR1, GJA8, FZD4, GJA1, TNFRSF25, CHUK, HCN4,
PDGFRA, ADAM9, IL1RAP, CD9, TMEM11, TSPAN18, AMIGO1, HLA-DPA1, ITGB5, RHBDL1, ADIPOR2, CCR9, GRIK1, SLC34A1, PTGIR, F10, PCDH8, NTRK3, TNFRSF1B, IL17RC, DIABLO, ULBP3, IL10RB, NCF4, OR11A1,
CCKAR, LPAR3, NPR3, LPAR6, ADAM29, TIGIT, FLT3, TENM2, GPR18, PTPRA, AQP4, BTN1A1, INSRR, HTR5A, SCN4B, ATP4A, SDC4, SSTR3, KCNA7, CNIH2, RASA4, STAB1, GABRQ, PSEN1, SLC2A6,
AQP3, PLPPR4, NMBR, LY6E, PILRA, GLRA4, CD300C, HFE, CHRM2, F5H8K0, SLC12A3, GPR17, SLC12A5, KCNK10, KTN1, DCBLD2, EBP, GABRA5, PCDHA3, ERBB3, CD52, GLRA3, VAMP2, EPGN, KCNA5,
SLC2A3, SLC4A7, CEL, HYAL2, EFNB1, EPS8, RASA4B, KCNH1, MIP, GABRA4, NECTIN3, ABCB5, CHRNB2, GRIK3, TSPAN17, SLC22A24, PTGFR, F2RL2, SLC26A5, CLCN1, TRPC5, KCNH2, C8A, GRIK2, TSPAN12,
FRS2, ADGRG2, CNGA4, SLC4A4, CCR10, CRHR1, TNFRSF11A, ESYT2, PCDHA7, PROKR2, C5AR2, KCNJ13, TPBG, SLC7A6, SLC25A13, TSPAN2, TAAR5, REEP2, NPFFR2, SORL1, MAS1, CNTNAP1, LANCL1, CD180, HS3ST3B1,
MC2R, ITGA10, ROR2, GRM2, KCNMB1, GPR4, CLCN5, ELAPOR1, OR9A2, MCHR2, MUC4, CSPG5, F2R, ADGRG1, FSHR, SLMAP, RCE1, IL36R, TGM2, KDR, SCN5A, GRPR, TUSC3, ATP8B1, PLPPR2,
SGMS1, CHRM5, BMP2, GPR20, OR10H5, CD8B, ROR1, ABCC1, TMPRSS2, TRAF3, DLG3, ADRB2, SLC4A9, SLC13A4, LTK, P2RX5, GYPC, TLR5, SCN9A, ZNRF3, TNFRSF13B, TSHR, GPR68, C6, CD8A,
HLA-DRA, RAPGEF2, HVCN1, TBXA2R, ITGA9, AKAP9, SLC31A1, IL6R, PLPPR1, GPR88, ICAM2, ITGA1, SLC31A2, RAB26, SLC17A4, SLC20A2, CHRNA4, SLCO1B1, GABRB2, ITGB7, P2RY8, KCNG3, KCNK17, FZD10, IGF2R,
GRM8, SLC29A1, SLC2A5, KCND2, TYROBP, JTB, SYNGAP1, IL6, NAGPA, GLRB, PAG1, ICAM4, IFITM5, SLC39A12, CLCN4, TRPC4, AQP7, TRIM27, PTPRU, SLITRK6, SLCO1C1, SLC22A12, PTGER2, PLPP1, AQP9,
TM4SF1, SLC38A2, CNR2, SLC7A8, CHRND, CAV2, CD1E, SLC24A4, ASIC3, PROCR, KIR3DL1, MET, CD19, KCNMB2, CD37, SLC22A11, SLC24A1, PVR, SEMA6D, CD34, AQP5, PLXNA3, SLC24A3, SHANK1, SLC25A11,
SEMA4D, PLXNA2, CNGB1, CALY, SLC19A3, KCNQ2, SELP, GCGR, MMP24, TRPV2, SCTR, DRD2, TNFRSF14, KCNK6, SLC8A3, ASIC1, KCNQ3, SLC10A4, PCDHB4, THY1, HTR4, PTPRM, KLRC1, HLA-DQA2, DDR1,
TM7SF2, STX1A, SLC4A2, SLC13A3, ITGA7, KCNQ4, LGR5, KCNK7, CRTAM, CALCR, ABHD12, IGF1R, TACR3, ADRA2C, SLC23A1, SLC34A2, IL12RB1, TSPAN13, FASLG, FGFR2, MMP16, SLC30A5, CD1D, LMAN2, C3AR1,
SLC19A1, ITGAE, ADAM8, NRXN1, KCNIP2, ABCC8, TNFSF11, GRIN2A, GGTLC3, ABCC3, CACNG8, CD36, MSR1, CD46, OR52A1, ADCYAP1R1, SLC2A10, RASA1, OR10H1, CHRNA6, ATP7A, FGFR1, KCNK15, PLXNA4, BCAM,
PCDHA6, NOXA1, GGT7, SCN1B, KCNU1, HTR2B, CLEC2B, FXYD4, C8B, PTH2R, PCDHB3, ATP1B1, CHRNA10, NECTIN2, THBD, TLR7, KCNJ16, CCR1, IL12RB2, GPR87, GALR2, ABCB4, GPR55, COL13A1, TPSG1,
PCDHA11, PTPRF, HPN, SLC39A2, IFNL1, F2RL1, CX3CR1, CELSR1, OR10J5, NPR1, ADAM17, LAMP1, KCNF1, CD163, SHISA7, ABCC5, PLXNB2, GAL3ST1, ALCAM, NPY2R, APP, LYPD3, OPRL1, EFNA4, KCNA4,
ATP13A3, KCNJ8, SLC6A9, BCAP29, CEACAM8, KCNV2, HRH1, CNGB3, HTR1F, SLC6A4, TNFRSF21, GPR34, ABCC11, EDNRB, C1QTNF1, CNTN2, HTR7, CLPTM1, ADRA2B, SLC22A16, SLC1A5, SLC16A8, HLA-A, IL23R, KCNIP3,
GPR39, PCDHAC2, BSG, CD47, CALHM5, EFNB2, SLC25A3, CSF3R, NGFR, TRPV6, SLC6A18, TLR1, ADGRB1, RASA2, PKHD1, GPR35, BACE1, CACNG2, TENM1, ENPEP, SCN11A, SLC2A8, HPS1, CHRNA2, VIPR2,
MAS1L, ROM1, NRG1, SLC12A4, ICOS, JAG2, CSF2RA, GPR137B, MUC1, GPR171, EPOR, OR9G1, CNGA2, NINJ2, NLGN4Y, SLC14A1, LPAR2, GABRR2, SLC5A8, ENPP3, AVPR1A, ABCC9, RYR1, SLC6A5, LILRB2,
AGER, ATP2B4, EPHA6, SCN7A, KCNH8, AMHR2, BSND, BMPR1B, APH1B, SLC38A4, SCNN1A, ST3GAL5, ACVR2B, KIR2DL2, PTAFR, CHRM1, NCKAP1L, GPR37, ITPR3, SLCO2A1, NPY5R, HCN2, ADRA1A, LRRC26, RTN4R,
CLDN3, NEO1, TSPAN1, SLC4A8, QRFPR, AGTR2, STEAP1B, SLC18A2, KCNS2, TSPAN32, GJA5, CNGA3, CCR2, SLC22A23, PTGER1, TCIRG1, UNC5A, PSEN2, SLC25A14, IRAG2, MPP2, TLR4, SLC2A12, HJV, MRGPRE,
KCNA1, MRGPRX4, CPO, KCNJ11, RHAG, GRM7, CDON, PLPP5, KIR3DL2, HRH2, HAS3, KLB, IKBKB, SHISA9, ITGB2, ITGB4, CD14, FLT3LG, PLXNB3, EVI2B, ASIC2, SLC15A2, SLC26A2, XG, ATP2B3,
NRN1L, PILRB, SLC7A2, SLC1A1, GPR52, SLC2A2, SLC6A6, ABCB11, PTPRS, B3GNT3, PROKR1, CD2, SSTR5, LGR6, TRAF5, RHO, ANPEP, ADRB3, ADRA1B, ATP2A2, PKD2, MEP1A, SLC22A1, LRRC32, UGT1A1,
RXFP4, SIRPB1, GP1BB, EPHA7, APOM, COL17A1, SLC10A3, NOTCH2, RAMP1, GUCY2F, P2RY14, SLC16A2, LY96, SLC6A16, TRPA1, STEAP2, FOLR2, PTPRH, SLCO6A1, GALR1, SLC7A14, MCHR1, MTNR1A, PTGER3, AGTR1,
TNFSF8, KCNA3, KCNC3, LRRN4, MMP14, EFNB3, CLCNKB, SLCO4A1, FCER2, GRIA1, SLC4A3, SLC7A4, MC1R, GGT2P, GABRR1, TRABD2B, GPR101, OR13F1, STXBP5, ACVR2A, TNFRSF10B, CD84, CASR, HTR2C, VAMP1,
ADGRE1, SLC1A4, CLEC4A, GPC1, IL17RA, GPR176, MLANA, ATP1A2, SLC2A1, F3, GPR183, BEST4, KCNH7, CXCR5, CALHM3, SLC11A2, GRM3, HAS2, GRIA4, ADCY3, TRAT1, KCNJ2, ZYX, SCN3B, GPR65,
HHIP, OR10H3, SELPLG, TSPAN16, TMBIM6, CCKBR, MS4A1, OLR1, ART3, ADRB1, P2RX6, ADRM1, SLC24A2, OPN1MW2, SLC22A3, EREG, SLC12A6, CXCR6, SLC8A1, PI4K2A, CD226, PLPP2, KCNIP1, GPC4, CHRM4,
NPFFR1, KCNK9, MAL, IFNGR1, S1PR4, CLCA4, SCN1A, GABRA3, IFNAR1, SHPK, CTLA4, IL13RA1, ITGA4, PCDH11X, TMPRSS11E, MPZL1, GALR3, IL15, GRM1, CHRNB1, CACNG5, IGDCC3, STBD1, SLC14A2, SLC5A6,
SEMA6C, FLRT3, ITGA2B, NPHS1, LNPEP, NIPSNAP2, LYVE1, TSPAN4, YKT6, FFAR2, ADAM23, FLRT2, TMPRSS11D, NKG7, OLFM2, SLC13A1, KCNJ10, RHBG, SLC2A4, CAPRIN1, HNRNPM, RDH8, STX8, CEACAM6, HCN1,
CYSLTR2, JAM2, ADAM2, ITGA3, KCNJ9, SCARA5, SLC26A3, KCNJ1, KCNA2, EDA2R, SLC20A1, SLC39A10, ATP2C2, HTR6, PTGDR, XCR1, P2RY6, OPN5, GPA33, GYPB, DRD3, SGMS2, XPR1, CD40, TMEM150B,
RHD, KISS1R, EFNA1, ABCG1, TNFRSF6B, ATP6V1A, PCDHAC1, OR3A2, SCN10A, CALHM1, ACVR1B, NRCAM, ST14, SLC6A8, AQP6, HTR1B, ATRN, SLC16A1, HAS1, PCDHB11, PTPRG, CHRNA1, GRIN2D, SLC7A3, TRAF6,
DDR2, ICAM5, HCN3, CCR8, ATP12A, NPR2, KCNE3, CLEC2D, TSPAN31, KCNK2, GPC6, SEMA6B, PTPRK, ORAI1, FCER1A, BEST1, IFNLR1, CD63, CSF2RB, GP9, OR5T2, ITGA11, MDGA1, MST1R, KCNE1,
RYK, SLC40A1, KCNK1, SLC1A6, PCDHA1, PKD1, KCNMB4, OR1E2, MPZ, KCNS1, TSPAN3, MC3R, CA4, OR11H12, BDKRB1, GPC3, EDA, P2RY2, OR9A4, CADM2, SLC7A10, KCNK12, RAMP2, DRD1, RTN4RL1,
SLC4A1, CDHR1, CD200, NLGN4X, TNFRSF11B, KIR2DL1, GGTLC1, GRM4, PLPP4, SLCO1B3, SLC52A1, P2RX1, GABBR1, SLC5A3, MRGPRX2, RELT, ART1, SLC26A10P, CD83, LY75, KCNK5, TRHR, SCNN1G, IL11RA, PTK2B,
SLC10A5, GPR152, CLEC1A, MRC2, EPHA4, AQP10, MRC1, GPR31, GABRB1, CLDN1, JAG1, PROM2, SLC6A20, CCR3, ACVR1C, ASIC4, GRIK5, SLC3A1, UPK1A, PTPRJ, TSPAN19, SLC17A5, SLC5A9, KLRF2, IGSF6,
CR1, TACSTD2, NMUR1, ACKR4, SSTR4, TNFSF15, TGFA, KCNK16, TM9SF2, TMPRSS9, EPHB1, ATP1A4, HLA-B, PTGER4, MLNR, OR11H6, LAPTM5, ZDHHC2, GRIN2C, ATP4B, FLRT1, CD55, OR11H1, FLT4, GPR19,
PTPRD, STEAP4, CACNG3, SLC28A1, SLC12A2, HTR1A, CD48, HBEGF, GRIN2B, CEACAM4, CLCA1, GPR50, CAV1, CXCR2, ITGAV, EMB, CHRNG, DLG4, PIGR, KCNA10, DRD5, ITGB8, P2RX7, MELTF, CRHR2,
MERTK, ULBP2, MTNR1B, SLC16A7, EDNRA, LCT, MMP17, TRPC1, IL1R1, STIM1, SLC7A1, PSENEN, SYT13, TRPV5, NPY4R, SLCO1A2, IL4R, KCNJ3, RASGRP3, P2RX2, KCNJ6, P2RY11, CCRL2, KCNA6, SLC6A3,
GPR42, OR10X1, CHRNE, CTTN, SIGLEC7, EPHA1, SYT11, HCAR3, GRM6, SLC4A10, C5, SLC7A9, CCR4, CADM4, CALCRL, S1PR1, NLGN3, OR10H2, CSPG4, PMEL, SCN8A, NCMAP, ROBO1, RASAL2, NTRK1,
TNFRSF10C, FAT1, SLC6A19, SLC19A2, SLC6A2, TENM3, SLC29A2, CHRNA9, ITGB6, OR56A1, GGTLC2, ADRA2A, ITGA6, GGT1, ENTPD1, GHR, CXADR, KCNAB1, CD27, SLC39A6, TPO, NLGN1, EPHB6, SLC18B1, PRPH2,
GP6, APLNR, GGT5, SCNN1B, SLC5A11, ULBP1, CDHR5, SELL, ITGAL, SLC16A10, NCF1, MFSD2A, TRPM1, SCN3A, SLC25A4, SLC22A8, GRIK4, TNFSF4, CHRNA7, PRKD1, SIT1, OPN1SW, PRRG1, GRIA2, ICAM3,
SLC16A3, RGR, ENG, CNGA1, KCNJ12, SPN, GRID2, SLC16A12, IL2RG, KCNG2, SLC7A5, ENPP2, CDHR2, CEACAM1, TMEM130, MMD, GABBR2, CMKLR1, TLR10, RHCG, HCRTR1, OPN3, SDC1, SLC2A13, KCNIP4,
TSPAN33, BCAP31, SYNDIG1, IFNGR2, SLC5A2, TNFRSF10D, F2RL3, DEGS1, PTPRB, CNTNAP2, TNFSF12, SLCO2B1, CD40LG, KCNT1, FOLH1, PLXNB1, GPR75, PLXND1, PLPP3, VIPR1, CHRNA3, ADGRE5, CPT1C, GUCY2D, TSPAN11,
KCNC4, TRPV1, NOX3, CD5, KCNG1, LRP1, GLRA2, SLC10A1, EPHA5, TMPRSS11F, STEAP3, SLC18A1, ENPP1, RTN4RL2, IL17REL, MRGPRX1, ATP2A3, KL, TENM4, TMPRSS11B, SLC17A3, SMAGP, EPHB3, SLC25A5, SLC9A1,
DCLK1, STAB2, EFNA5, OR11G2, TNF, RAMP3, BST2, CD44, KCNQ1, SLC30A3, TRAF2, ITGA2, CHRM3, ATP13A2, NLGN2, IL6ST, CLEC1B, AVPR2, ITGB3, BTN2A1, TFRC, GRIA3, ABCA4, GPRC5C, SLC26A8,
TLR2, GPR15, NRG3, PODXL, ABCC2, PRRG2, S1PR3, GP1BA, SLC5A12, FXYD5, NPBWR2, SLC16A6, OPRD1, SLC22A2, LTB4R, PCDHB6, HCRTR2, CLCA2, SLC11A1, MARCO, SPTB, CD28, KCNK4, SLC33A2, CYBB,
DSCAM, RRH, PDGFRB, RXFP3, GABRA1, ADGRL3, SLC16A13, MIEN1, KCNH6, PLGRKT, ADRA1D, ACVRL1, GRIN1, C9, FGFR3, BMPR2, STEAP1, CD96, TMEM150C, STOM, TMEM150A, BFAR, SLC22A9, AQP1, PROM1,
OR5T1, CACNG4, SLC5A7, TREH, MEP1B, GPR6, RASAL3, CD1A, MC5R, CADM1, SLC38A1, KLRF1, SPTA1, ABHD6, TSPAN9, GNRHR, APH1A, SLC6A15, CNIH3, SLC10A2, NECTIN1, SYPL1, CMKLR2, TNFSF10, SMPD2,
SIGMAR1, DAB2IP, NPBWR1, SLC16A5, MRGPRX3, SLCO4C1, PCDHA2, SLC6A7, VWC2L, CD53, MMP15, KCNB1, TNFRSF10A, IL27RA, FZD6, PLAUR, RGMB, TRPC6, NOXO1, KCNT2, KCNS3, CYSLTR1, SSTR1, NOX4, CD3G,
GRM5, SLC23A2, ABCA1, PRLHR, IRS1, CNPY2, FXYD2, SEMA4F, NOX1, ACKR2, TRPM2, ECEL1, OPN1LW, SGCB, OR5T3, HTR2A, NF1, SLC22A17, TNFRSF9, SLC5A1, GYPE, EPHA8, SLC43A2, ITGA8, PCDH7,
SLC35A1, P2RY12, SLC6A12, PTPRZ1, SLC18A3, PTPRN2, MPP3, KCNB2, CD81, PORCN, FAS, IL2RB, PLXNC1, TRPC7, CEACAM5, KIR2DL3, NCR1, CNTFR, PCDH1, PRSS22, SACM1L, CALHM6, SLC19A4P, LHCGR, CLCNKA,
MME, SLC39A14, GJD3, ATP1B2, PCDHA4, LRRC8E, CD82, OPRM1, SLC16A4, CHRNA5, HTR1D, SLC39A8, CLCN2, LYN, CD79B, SLC33A1, HTR3B, KCNJ5, SLC38A5, TSPAN8, SLCO5A1, M6PR, ITGB1, ADCY1, TOLLIP,
PTPRC, CCR6, CHRNB3, OR1D2, KCNH3, CSF1R, FPR1, KCNMB3, SAMD8, AXL, NPSR1, SLC26A11, KCNJ14, LRP12, OLFM3, MUC12, P2RY4, OPRK1, SLC22A14, GPR3, CD151, CLEC5A, NPC1, TRPV3, COL25A1,
DRD4, IL17RE, GPR12, PGAP6, GABRB3, GRIN3A, GAS1, PDPN, NTRK2, ATP2C1, CADM3, UTS2R, CD99, TRO, SLC43A1, MRGPRD, KCND3, SLC26A1, GPER1, CDH4, LIFR, CD69, OR11H4, KCNQ5, EPHA2,
PCDHA5, CD6, SLC26A4, SCARB1, HS6ST1, TSPAN5, GABRA6, TACR1, PLXNA1, KCNC1, IFNAR2, SLC52A2, ATP2B2, CCR5, SLC17A1, SLC6A11, ADCY9, ADCY2, ALK, AVPR1B, KCNJ15, ADCY6, KCNE2, LGR4, SLC39A5,
AQP8, EPHB4, NPNT, APCDD1, LDLR, FXYD3, IL17RD, KCNV1, TRPV4, OR56A4, UPK1B, OSMR, TNFRSF1A, BEST3, SLC13A2, GJA4, OR51F1, CORIN, ATP2B1, ITGAX, CXCR3, SLC17A2, LILRB3, C7, NOTCH4,
SLC6A1, CLEC4M, IL9R, KCNK13, FFAR4, FFAR1, CD59, SGCE, SLC6A17, CNR1, NPY1R, RNF43, ATP1B3, GOLM1, DCSTAMP, ITGAD, EPHA10, MCOLN1, C8G, MPL, SLC16A11, PTGDR2, CD1C, TLR3, SLC26A9,
NTNG2, KLRK1, OPN4, SSPN, ITGAM, NCSTN, PALM, PCDHB15, VAMP5, GPR149, OXTR, TGFBR1, KCND1, TIE1, SLC6A14, VSIG2, RHCE, PCDHA8, SSTR2, SLC22A7, PRSS8, DPP6, SLC26A7, PLSCR1, ADORA2B,
NCR2, FADS2, P2RY10, CD164, MS4A2, NECTIN4, TEK, SEMA6A, SCN2A, KCNAB2, SLC7A13, CD160, FUT1, LPAR1, CD33, GPR25, PHB1, GPC5, MPP1, SLC35G2, KLRC2, BOC, P2RY13, SLC7A11, CD79A,
P2RY1, CALHM4, GLRA1, SLC22A13, TMPRSS11A, RASAL1, CD58, SLC6A13, ACVR1, PLPPR5, SIGLEC6, GPRC5A, GPNMB, SLC5A4, TSPAN15, C5AR1, CD70, KCNK3, SCN2B, FOLR1, MAGT1, GM2A, GP5, TGFBR3, ADORA1,
MRGPRG, HTR1E, HTRA2, SCN4A, GABRG2, NTSR1, SLC13A5, GRIN3B, BEST2, PLA2R1, IL17RB, ATP13A1, SLC22A6, ATP1B4, ATP7B, TSPAN6, LPAR4, SLC22A5, ICAM1, SLC5A10, KCNH4, INSR, OR6T1, VWC2, ITGA5,
PTPRO, SHISA6, BPI, CALHM2, RNF31, KCNH5, KCNMA1, DLL1, EPHA3, SLC10A6, ATP2A1, SLC5A5, ATP1A3, KCNG4, KCNE5, SDCBP, CYBA, BDKRB2, SLC15A1, CHRNB4, TSPAN7, PRSS42P, GABRD, FGFR4, SHISA8,
SLC4A5, TACR2, MRGPRF, TM2D1, SLC8A2, BIRC2, TRHDE, TGFBR2, MUSK, LTB4R2, FLVCR1, PTK7, RET, TMEM245, GPR84, NEU3, TNFRSF8, OR10H4, HRH3, SLC22A4, SLC39A4, NTSR2, ATP1A1, KCNC2, NRXN3,
TNFRSF4, ESYT3, NPHS2, SLC28A3, SLC4A11, EFNA3, IRAK1

Set: Intrinsic component of plasma membrane
